Organism: Mus musculus
Source: Gene Ontology annotations
Aspect: biological process
Evidence codes: ISS sequence or structural similarity

Genes annotated directly (1):
- Podxl (podocalyxin-like): involved in, ISS

Further genes annotated to more specific terms (165):
Abl1 Abl2 Adm Alx1 Apaf1 Arhgap35 Arid1a Bbs4 Bcl10 Bmp4 Bmp5 Bmp7 Brd2 Brpf1 Casp3 Casp8 Cc2d2a Cdk20 Cecr2 Celsr1 Cep290 Cfl1 Cited2 Cobl Coq7
Cthrc1 Ctnnb1 Deaf1 Dlc1 Dvl2 Ehf Enah Fgf10 Fgf3 Fgf8 Fgfr2 Folr1 Fuz Fzd3 Fzd6 Gata3 Gatad2a Gdf7 Gdnf Glmn Grem1 Grhl2 Grhl3 Hand1 Hectd1
Hes5 Hesx1 Hif1a Hnf1b Hs2st1 Ift122 Ift172 Ift38 Ift52 Ift57 Ipmk Irx1 Irx2 Irx3 Kat2a Kdm2a Kdm2b Kdm6a Kif20b Lhx2 Lias Lmo4 Lrp2 Lrp6 Luzp1
Map3k7 Med12 Mib1 Mir216a Mir216b Mir217 Mks1 Mthfd1 Mthfd1l Mthfr Nckap1 Nodal Nog Nos3 Nup50 Opa1 Osr1 Ovol2 Pax2 Pax3 Pax8 Pfn1 Phactr4 Plxnb2 Prickle1
Prkaca Prkacb Ptch1 Ptk7 Rab23 Rala Rara Rarg Ret Rgma Rock2 Rps7 Sall1 Sall4 Scrib Sdc4 Sec24b Sema4c Setd2 Sfrp1 Sfrp2 Shank3 Shh Shroom3 Six1
Ski Slc39a12 Smarca1 Smarca5 Sox8 Sox9 Specc1l Spint1 Spint2 Spry1 St14 Stil Stk3 Stk4 Sufu T Tcap Tctn1 Tead2 Tfap2a Tgfb1 Tgfb2 Tgif1 Tmed2 Traf6
Trim71 Tsc1 Tsc2 Tulp3 Twist1 Vangl2 Vasp Wdr83 Wnt4 Wnt5a Wnt6 Wnt9b Zeb2 Zic2 Zic5

GO term: epithelial tube formation
The developmental process pertaining to the initial formation of an epithelial tube.
Identifier: GO:0072175
Parent terms: is a tube formation; part of epithelial tube morphogenesis
Child terms with annotated genes: embryonic epithelial tube formation (155); otic vesicle formation (8); metanephric tubule formation (6); nephric duct formation (8); endothelial tube formation (3)
